Gene set: conformations
Species: Homo sapiens
Database: Harmonizome dataset GeneRIF Biological Term Annotations
Set type: biological term
Association: gene-biological term associations from literature-supported statements describing functions of genes
Measurement: association by literature curation

Genes (161):
ABCB1, ABCC8, ACKR3, ADGRE5, ADRB1, ADRB2, AGTR1, APEX1, APOA1, APP, ARF1, ARR3, ARRB2, ATOX1, ATP7B, B2M, BAX, BCL2, C5AR1, CA2, CACNA1C, CALM1, CANX, CASP3, CASP7,
CASR, CCR4, CCR5, CD4, CDC37L1, CFTR, CISD1, CLU, CMA1, CPA2, CRK, CRYGD, CSNK2A1, CXCR3, CXCR4, CYP17A1, CYP2E1, DDX19B, DEFA5, DEFA6, DHFR, DLG4, DPYSL2, DRD2, EGFR,
ELN, ENG, EPHA5, ERBB2, ESR1, ETF1, ETFB, F10, F13A1, F2, FBP1, FEN1, FGF1, FLNA, FMR1, GCK, GHSR, GNRHR, GRIK2, H19, HCK, HLA-A, HTRA1, HTT, IAPP,
IGF1, IGF2, IGLV@, INA, ITGA4, ITGAL, ITGAM, ITGB1, ITGB7, KCNA2, KCNK10, KCNQ3, KCNQ4, KCNQ5, KDR, KIF5A, KIT, KPNB1, KRAS, LCK, LHCGR, LYN, MAD2L1, MADCAM1, MAPK10,
MAPT, MDM2, MELTF, MIR125A, MLANA, MMP1, NEFH, NEFL, NEFM, NOS1, NOS2, NR1H3, NR1H4, NR3C1, NTRK2, NUP153, PABPC1, PCNA, PDIA2, PDK4, PENK, PIP, PPARA, PPIH, PPOX,
PRNP, PRPF3, PTBP1, PTEN, RNASE1, RPS6KB1, RUVBL1, RUVBL2, SCN2A, SCN5A, SERPINE1, SHARPIN, SLBP, SLC4A4, SLC5A1, SNCA, SOD1, SOS1, SRR, STAT1, TAP1, TAP2, TBP, TCF7L2, TDG,
TF, THRB, TTPA, TTR, U2AF2, UBA3, UBE2D3, UBE2E1, UBE2N, WARS1, XRCC5
